Knobloch syndrome
Homo sapiens, Enrichr library Rare Diseases AutoRIF ARCHS4 Predictions

Set type: genes associated with a disease
Resource: https://amp.pharm.mssm.edu/geneshot/

Genes (200):
SEPTIN9, BLTP2, SBNO2, INPPL1, ERF, CLPTM1, TPCN1, CNOT3, MLLT1, MBD3, ZNF316, KMT2B, USP19, CIC, PLCG1, SMG5, PKD1, MGRN1, SDF4, MINK1, SH3GLB2, KIF1C, MAPK8IP3, BAG6, EEF2,
INF2, MAN2C1, TMEM129, STRN4, SUPT6H, TNRC18, ZSWIM8, SREBF2, ADAM15, ZC3H7B, LZTS2, ADD1, NUMA1, HDLBP, CDC42BPB, TRAF7, TMEM63B, SLC39A7, CLASRP, LRP1, CABIN1, RUSF1, ARHGEF2, PPP6R1, ACIN1,
PCNX3, SGSM2, NDST1, PACSIN2, ATXN7L3, PRKCSH, BCAR1, REPIN1, OGFR, ZMIZ2, SYMPK, FLII, ATXN2L, NELFB, ARFGAP1, USF2, PRRC2B, PGAP6, ABL1, CLUH, EIF4G1, ARHGEF11, PTPA, DVL3, TRIM28,
RP11-958N24.1, MYO1C, HTT, MPRIP, DGCR2, ANKRD52, PNPLA6, MXD4, PHRF1, CAPN15, AGPAT3, NCOR2, SLC4A2, SIN3B, RAB35, FBXL19, CNOT12, CSNK1G2, DGKZ, ACADVL, TLN1, NOP9, PNPLA2, WDTC1, MGAT4B,
ARHGEF17, DOCK6, DAB2IP, CCAR2, PBX2, ACAP3, SCRIB, GAA, HNRNPUL1, CLCN7, EML3, CARM1, MAN1B1, TTYH3, CPSF1, SBF1, RXRA, GAK, NUCB1, SLC12A4, TBC1D9B, SCAF1, PIP5K1C, SKI, ULK1,
PIEZO1, CTDSP1, LZTR1, WDR81, KHSRP, MYO18A, TMEM259, ANAPC2, AKT1, NAGLU, GCN1, SNRNP70, SH3BP5L, CHPF2, RNF40, AMDHD2, GRINA, RAPGEF1, KDM5C, BTBD2, RPS6KA4, DCAF15, PPP1R9B, SCYL1, MIB2,
PKD1P1, MOGS, MAP3K11, TAOK2, CAMTA2, MAZ, EPN1, CD81, ZNF865, NACC1, SLC38A10, MCM3AP, LAMB2, RAI1, PRR12, PPP1R12C, NFE2L1, U2AF2, APH1A, SRCAP, SEC16A, FBRS, MEGF8, STK11, MYH9,
ATN1, PTPN23, PLEKHM2, GNB2, INTS1, FBXW5, PRKACA, GTF3C1, UPF1, PRRC2A, PLXNB2, DNM2, CENPB, XAB2, CEP170B, PPP6R2, TNS2, PLXND1, SRRM2, NEURL4, GANAB, AP3D1, MYO9B, REXO1, LENG8
